Relations of Homo sapiens IL24 in MSigDB transcription factor motif sets, through Pathway Commons

IL24 has its expression controlled by ETS2; HMGA1; JUN; MAZ; NFE2L1; PAX3; REPIN1; TP53.